Curated Gene Ontology annotations of one organism
Evidence codes: ISS sequence or structural similarity

mitochondrial inner membrane (cellular component, GO:0005743)
- MT-CYB (Cytochrome b): located in, ISS

Organism: Apomys musculus
